# protein-DNA covalent cross-linking activity

Organism: Candida albicans SC5314
Source: Gene Ontology annotations
Aspect: molecular function
Evidence codes: IBA biological aspect of ancestor

Catalysis of the cross-link between a protein and a DNA abasic site, forming a thiazolidine linkage between a DNA ring-opened abasic site and the alpha-amino and sulfhydryl substituents of cysteine residue of the protein.

Genes annotated directly (1):
- CAALFM_C103270WA (putative peptide hydrolase): enables, IBA

Identifier: GO:0160129
Parent terms: is a lyase activity
